microRNA set: protein N-linked glycosylation (GO:0006487)
Species: Homo sapiens
Database: miEAA, GO Annotations indirect mature

microRNAs (766):
hsa-miR-579-3p, hsa-miR-6739-5p, hsa-miR-6501-3p, hsa-miR-603, hsa-miR-148b-3p, hsa-miR-6825-5p, hsa-let-7i-5p, hsa-miR-4529-3p, hsa-miR-4789-5p, hsa-miR-3689f, hsa-miR-548i, hsa-miR-4452, hsa-miR-382-5p, hsa-miR-3972, hsa-miR-6818-3p, hsa-miR-302e, hsa-miR-181b-2-3p, hsa-miR-3622a-5p, hsa-miR-541-3p, hsa-miR-564, hsa-miR-4519, hsa-miR-6871-5p, hsa-miR-548k, hsa-miR-3612, hsa-miR-3913-5p,
hsa-miR-27a-3p, hsa-miR-124-3p, hsa-miR-6823-5p, hsa-miR-548ap-5p, hsa-miR-30d-5p, hsa-miR-6733-5p, hsa-miR-6812-3p, hsa-miR-302c-3p, hsa-miR-4692, hsa-miR-5584-5p, hsa-miR-6862-3p, hsa-miR-6850-3p, hsa-miR-7974, hsa-miR-149-3p, hsa-miR-5681a, hsa-miR-195-5p, hsa-miR-7162-3p, hsa-miR-513a-3p, hsa-miR-3675-3p, hsa-miR-144-3p, hsa-miR-629-3p, hsa-miR-130b-5p, hsa-miR-3973, hsa-miR-3682-5p, hsa-miR-6849-5p,
hsa-miR-3689a-3p, hsa-miR-375-3p, hsa-miR-4669, hsa-miR-548y, hsa-miR-216b-5p, hsa-miR-4534, hsa-miR-548at-5p, hsa-miR-1470, hsa-miR-22-5p, hsa-miR-3672, hsa-miR-188-3p, hsa-miR-1-5p, hsa-miR-3616-3p, hsa-miR-5586-5p, hsa-miR-1827, hsa-miR-7703, hsa-miR-1267, hsa-miR-4755-3p, hsa-miR-4726-3p, hsa-miR-5698, hsa-miR-1277-5p, hsa-miR-1910-3p, hsa-miR-4753-3p, hsa-miR-4801, hsa-miR-23a-3p,
hsa-miR-4511, hsa-miR-3147, hsa-miR-6774-5p, hsa-miR-1260b, hsa-miR-339-5p, hsa-miR-6771-5p, hsa-miR-5685, hsa-miR-3121-3p, hsa-miR-6785-5p, hsa-miR-3611, hsa-miR-340-5p, hsa-miR-6881-3p, hsa-miR-1913, hsa-miR-145-5p, hsa-miR-4793-5p, hsa-miR-432-5p, hsa-miR-765, hsa-miR-4279, hsa-miR-219b-3p, hsa-miR-192-5p, hsa-miR-302a-3p, hsa-miR-381-3p, hsa-miR-8485, hsa-miR-6817-5p, hsa-miR-300,
hsa-miR-4499, hsa-miR-373-3p, hsa-miR-513c-3p, hsa-miR-451b, hsa-miR-21-5p, hsa-miR-548ay-5p, hsa-miR-6505-3p, hsa-miR-3664-5p, hsa-miR-6797-5p, hsa-miR-766-3p, hsa-miR-4537, hsa-miR-4487, hsa-miR-548ar-5p, hsa-miR-329-5p, hsa-miR-103a-3p, hsa-miR-3160-3p, hsa-miR-6165, hsa-miR-7844-5p, hsa-miR-4251, hsa-miR-297, hsa-miR-3155b, hsa-miR-7153-5p, hsa-miR-7977, hsa-miR-4723-5p, hsa-miR-4668-5p,
hsa-miR-4280, hsa-miR-6848-5p, hsa-miR-6765-5p, hsa-miR-490-3p, hsa-miR-6862-5p, hsa-miR-6779-5p, hsa-miR-4728-5p, hsa-miR-6513-5p, hsa-miR-4684-5p, hsa-miR-23b-3p, hsa-miR-590-3p, hsa-miR-19b-3p, hsa-miR-550a-3-5p, hsa-miR-15a-5p, hsa-miR-4295, hsa-miR-4775, hsa-miR-887-5p, hsa-miR-6851-5p, hsa-miR-3652, hsa-miR-4770, hsa-miR-19a-3p, hsa-miR-7109-5p, hsa-miR-23c, hsa-miR-3140-3p, hsa-miR-92a-3p,
hsa-miR-484, hsa-miR-7515, hsa-miR-483-3p, hsa-miR-4514, hsa-miR-4649-5p, hsa-miR-548as-5p, hsa-miR-548a-5p, hsa-miR-30c-2-3p, hsa-miR-6501-5p, hsa-miR-654-5p, hsa-miR-582-3p, hsa-miR-3681-5p, hsa-miR-1911-3p, hsa-miR-4526, hsa-miR-3689b-5p, hsa-miR-98-5p, hsa-miR-4496, hsa-miR-4764-3p, hsa-miR-98-3p, hsa-miR-6870-5p, hsa-miR-515-5p, hsa-miR-1233-3p, hsa-miR-6086, hsa-miR-3665, hsa-miR-769-5p,
hsa-miR-548d-5p, hsa-miR-559, hsa-miR-24-3p, hsa-miR-6753-5p, hsa-miR-431-3p, hsa-miR-548l, hsa-miR-548ad-5p, hsa-miR-193b-3p, hsa-miR-508-5p, hsa-miR-1255b-5p, hsa-miR-5696, hsa-miR-298, hsa-miR-379-3p, hsa-miR-3121-5p, hsa-miR-1248, hsa-miR-331-5p, hsa-miR-6744-5p, hsa-miR-3912-5p, hsa-miR-331-3p, hsa-miR-520d-3p, hsa-miR-130b-3p, hsa-miR-4644, hsa-miR-338-3p, hsa-miR-548o-5p, hsa-miR-3614-3p,
hsa-miR-3529-3p, hsa-miR-7156-5p, hsa-miR-539-3p, hsa-miR-4303, hsa-miR-567, hsa-miR-186-3p, hsa-miR-4714-3p, hsa-miR-135b-3p, hsa-miR-3125, hsa-miR-4477b, hsa-miR-1825, hsa-miR-193a-3p, hsa-miR-532-3p, hsa-miR-409-3p, hsa-miR-2113, hsa-miR-1207-5p, hsa-miR-6873-3p, hsa-miR-5582-5p, hsa-miR-6880-5p, hsa-miR-130a-5p, hsa-miR-199a-3p, hsa-miR-25-3p, hsa-miR-767-5p, hsa-miR-4747-5p, hsa-miR-4773,
hsa-miR-4697-5p, hsa-miR-3122, hsa-miR-6780a-5p, hsa-miR-4708-5p, hsa-miR-30b-3p, hsa-miR-129-5p, hsa-miR-223-5p, hsa-miR-5001-3p, hsa-miR-411-3p, hsa-miR-6769b-5p, hsa-miR-1304-5p, hsa-miR-204-5p, hsa-miR-548d-3p, hsa-miR-6840-3p, hsa-miR-330-3p, hsa-miR-939-3p, hsa-miR-548e-5p, hsa-miR-3065-5p, hsa-miR-495-3p, hsa-miR-548g-5p, hsa-miR-328-5p, hsa-miR-450a-1-3p, hsa-miR-1229-3p, hsa-miR-6832-3p, hsa-miR-1261,
hsa-miR-6887-5p, hsa-miR-4312, hsa-miR-3135b, hsa-miR-197-5p, hsa-miR-938, hsa-miR-4768-5p, hsa-miR-495-5p, hsa-miR-589-5p, hsa-miR-93-5p, hsa-miR-7851-3p, hsa-miR-583, hsa-miR-4768-3p, hsa-miR-519c-3p, hsa-miR-4641, hsa-miR-6724-5p, hsa-miR-548au-5p, hsa-miR-33a-5p, hsa-miR-383-3p, hsa-miR-4667-3p, hsa-miR-6884-5p, hsa-miR-4318, hsa-miR-4253, hsa-miR-1287-3p, hsa-miR-186-5p, hsa-miR-146a-5p,
hsa-miR-335-3p, hsa-miR-4779, hsa-miR-454-3p, hsa-miR-3163, hsa-miR-23b-5p, hsa-miR-301b-3p, hsa-miR-30a-5p, hsa-miR-4275, hsa-miR-664b-3p, hsa-miR-6742-5p, hsa-miR-433-5p, hsa-miR-1289, hsa-miR-5006-5p, hsa-miR-133a-3p, hsa-miR-7-2-3p, hsa-miR-8079, hsa-miR-1227-3p, hsa-miR-525-5p, hsa-miR-6889-3p, hsa-miR-5691, hsa-miR-92b-3p, hsa-miR-6805-5p, hsa-miR-558, hsa-miR-6886-3p, hsa-miR-302c-5p,
hsa-miR-4666a-3p, hsa-miR-4433a-3p, hsa-miR-548aj-5p, hsa-miR-7152-5p, hsa-miR-1255a, hsa-miR-372-3p, hsa-miR-4495, hsa-miR-6833-3p, hsa-miR-20a-3p, hsa-miR-637, hsa-miR-150-5p, hsa-miR-3689a-5p, hsa-miR-376a-2-5p, hsa-miR-4476, hsa-miR-6883-5p, hsa-miR-140-3p, hsa-miR-576-3p, hsa-miR-3132, hsa-miR-6846-5p, hsa-miR-363-3p, hsa-miR-1468-3p, hsa-miR-6089, hsa-miR-190a-3p, hsa-miR-6743-5p, hsa-miR-548aq-5p,
hsa-miR-6730-5p, hsa-miR-548u, hsa-miR-4294, hsa-miR-106a-3p, hsa-miR-766-5p, hsa-miR-6829-5p, hsa-miR-5004-3p, hsa-miR-650, hsa-miR-6808-5p, hsa-miR-141-5p, hsa-miR-6876-5p, hsa-miR-3649, hsa-miR-3180-5p, hsa-miR-4719, hsa-miR-548c-5p, hsa-miR-548j-5p, hsa-miR-4668-3p, hsa-miR-4463, hsa-let-7a-3p, hsa-miR-3202, hsa-miR-6088, hsa-miR-6511a-5p, hsa-miR-143-5p, hsa-miR-4666a-5p, hsa-miR-548w,
hsa-miR-323a-5p, hsa-miR-6894-5p, hsa-miR-148a-3p, hsa-miR-7850-5p, hsa-miR-8055, hsa-miR-26a-5p, hsa-miR-30c-1-3p, hsa-miR-3680-5p, hsa-miR-548x-5p, hsa-miR-29b-2-5p, hsa-miR-3170, hsa-miR-27b-5p, hsa-miR-6769a-5p, hsa-miR-151a-3p, hsa-miR-4673, hsa-miR-548aw, hsa-miR-4690-3p, hsa-miR-548b-5p, hsa-miR-548av-5p, hsa-miR-3688-5p, hsa-miR-34b-3p, hsa-miR-5196-3p, hsa-miR-4309, hsa-miR-548c-3p, hsa-miR-744-3p,
hsa-miR-181b-3p, hsa-miR-4722-5p, hsa-miR-504-3p, hsa-miR-4772-5p, hsa-miR-7161-5p, hsa-miR-6511a-3p, hsa-miR-1237-5p, hsa-miR-624-3p, hsa-miR-767-3p, hsa-miR-4790-3p, hsa-miR-4733-5p, hsa-miR-199b-3p, hsa-miR-22-3p, hsa-miR-548f-5p, hsa-miR-1972, hsa-miR-3133, hsa-miR-18a-5p, hsa-miR-101-3p, hsa-miR-6762-3p, hsa-miR-6816-5p, hsa-miR-4763-3p, hsa-miR-548ae-5p, hsa-miR-5196-5p, hsa-miR-367-5p, hsa-miR-944,
hsa-miR-1304-3p, hsa-miR-664b-5p, hsa-miR-4688, hsa-miR-548v, hsa-miR-615-3p, hsa-miR-6788-5p, hsa-miR-3155a, hsa-miR-4530, hsa-miR-34a-5p, hsa-miR-30a-3p, hsa-miR-5195-3p, hsa-miR-1587, hsa-miR-520c-3p, hsa-miR-4438, hsa-miR-4762-3p, hsa-miR-4789-3p, hsa-miR-3185, hsa-miR-548ad-3p, hsa-miR-1234-3p, hsa-miR-7-1-3p, hsa-miR-588, hsa-miR-658, hsa-miR-3925-3p, hsa-miR-4766-5p, hsa-miR-1269a,
hsa-miR-3620-3p, hsa-miR-219a-2-3p, hsa-miR-646, hsa-miR-2116-5p, hsa-miR-296-3p, hsa-miR-125a-5p, hsa-miR-296-5p, hsa-miR-7845-5p, hsa-miR-3944-5p, hsa-miR-7110-3p, hsa-miR-3190-5p, hsa-let-7f-1-3p, hsa-miR-1202, hsa-miR-377-5p, hsa-miR-30c-5p, hsa-miR-526b-5p, hsa-miR-6794-3p, hsa-miR-3916, hsa-miR-5571-5p, hsa-miR-507, hsa-miR-6772-5p, hsa-miR-16-5p, hsa-miR-5703, hsa-miR-1180-5p, hsa-miR-548bb-3p,
hsa-miR-4693-5p, hsa-miR-4266, hsa-miR-4488, hsa-miR-4257, hsa-miR-1909-3p, hsa-miR-7847-3p, hsa-miR-328-3p, hsa-miR-4797-5p, hsa-miR-6885-3p, hsa-miR-5189-3p, hsa-miR-410-3p, hsa-miR-6859-5p, hsa-miR-431-5p, hsa-miR-128-3p, hsa-miR-6787-3p, hsa-miR-940, hsa-miR-6799-5p, hsa-miR-6773-5p, hsa-miR-7160-5p, hsa-miR-6512-3p, hsa-miR-3158-5p, hsa-miR-4423-5p, hsa-miR-664a-5p, hsa-miR-6756-5p, hsa-miR-1249-5p,
hsa-miR-1273h-5p, hsa-miR-1247-3p, hsa-miR-3189-3p, hsa-miR-3129-5p, hsa-miR-520a-3p, hsa-miR-32-5p, hsa-miR-7111-5p, hsa-miR-520a-5p, hsa-miR-143-3p, hsa-miR-4524a-3p, hsa-miR-621, hsa-miR-6885-5p, hsa-miR-222-3p, hsa-miR-323b-3p, hsa-miR-6893-5p, hsa-miR-3606-3p, hsa-miR-6784-3p, hsa-miR-9500, hsa-miR-3689c, hsa-miR-4794, hsa-miR-485-5p, hsa-miR-656-3p, hsa-miR-1226-5p, hsa-miR-6511b-3p, hsa-miR-519a-3p,
hsa-miR-483-5p, hsa-miR-874-5p, hsa-miR-6804-3p, hsa-miR-4434, hsa-miR-8062, hsa-miR-4520-2-3p, hsa-miR-6134, hsa-miR-3941, hsa-miR-5011-5p, hsa-miR-181a-5p, hsa-miR-4729, hsa-miR-335-5p, hsa-miR-7114-3p, hsa-miR-6828-5p, hsa-miR-27b-3p, hsa-miR-142-5p, hsa-miR-6070, hsa-miR-3689e, hsa-miR-520e-3p, hsa-miR-139-5p, hsa-miR-25-5p, hsa-miR-5009-5p, hsa-miR-4695-5p, hsa-miR-548am-5p, hsa-miR-502-3p,
hsa-miR-7157-5p, hsa-miR-4687-3p, hsa-miR-4310, hsa-miR-6768-5p, hsa-miR-6072, hsa-miR-6865-3p, hsa-miR-3620-5p, hsa-miR-4716-5p, hsa-miR-4762-5p, hsa-miR-4684-3p, hsa-miR-3667-3p, hsa-miR-4721, hsa-miR-548bb-5p, hsa-miR-509-3-5p, hsa-miR-6828-3p, hsa-miR-362-3p, hsa-miR-5688, hsa-miR-302d-5p, hsa-miR-557, hsa-miR-635, hsa-miR-4786-5p, hsa-miR-218-5p, hsa-miR-6509-5p, hsa-miR-324-5p, hsa-miR-1271-3p,
hsa-miR-548p, hsa-miR-485-3p, hsa-miR-6775-5p, hsa-miR-5590-3p, hsa-miR-122-5p, hsa-miR-30d-3p, hsa-miR-3650, hsa-miR-5689, hsa-miR-4418, hsa-miR-367-3p, hsa-miR-6720-5p, hsa-miR-4516, hsa-miR-4273, hsa-miR-1236-3p, hsa-miR-6855-5p, hsa-let-7b-5p, hsa-miR-10a-5p, hsa-miR-5586-3p, hsa-miR-15b-5p, hsa-miR-5699-3p, hsa-miR-424-3p, hsa-miR-578, hsa-miR-183-3p, hsa-miR-1257, hsa-miR-2277-3p,
hsa-miR-33b-5p, hsa-miR-1245a, hsa-miR-1281, hsa-miR-4446-3p, hsa-miR-4430, hsa-miR-877-3p, hsa-miR-3145-3p, hsa-miR-155-5p, hsa-miR-130a-3p, hsa-miR-4512, hsa-miR-891a-3p, hsa-miR-4282, hsa-miR-146b-5p, hsa-miR-6515-3p, hsa-miR-6739-3p, hsa-miR-378a-5p, hsa-miR-550a-5p, hsa-miR-598-3p, hsa-miR-4731-3p, hsa-miR-676-5p, hsa-let-7c-5p, hsa-miR-4446-5p, hsa-miR-149-5p, hsa-miR-215-5p, hsa-miR-6887-3p,
hsa-miR-665, hsa-miR-329-3p, hsa-miR-455-3p, hsa-miR-4649-3p, hsa-miR-4490, hsa-miR-92a-2-5p, hsa-miR-1-3p, hsa-miR-548z, hsa-miR-520b-3p, hsa-miR-4713-5p, hsa-miR-3153, hsa-miR-3064-5p, hsa-miR-3194-3p, hsa-miR-548ay-3p, hsa-miR-5006-3p, hsa-miR-2467-3p, hsa-miR-452-3p, hsa-miR-3198, hsa-miR-377-3p, hsa-miR-548at-3p, hsa-miR-4421, hsa-miR-4635, hsa-miR-23a-5p, hsa-miR-4749-3p, hsa-miR-30b-5p,
hsa-miR-17-5p, hsa-miR-561-3p, hsa-miR-361-3p, hsa-miR-544b, hsa-miR-5186, hsa-miR-4478, hsa-miR-4701-5p, hsa-miR-6751-3p, hsa-miR-3666, hsa-miR-185-5p, hsa-miR-3130-3p, hsa-miR-1269b, hsa-miR-6817-3p, hsa-miR-30e-5p, hsa-miR-3180-3p, hsa-miR-3622b-5p, hsa-miR-500a-3p, hsa-miR-3660, hsa-miR-4769-3p, hsa-miR-3929, hsa-miR-5007-5p, hsa-miR-3914, hsa-miR-1199-5p, hsa-miR-4531, hsa-miR-6782-3p,
hsa-miR-6722-3p, hsa-miR-6766-5p, hsa-miR-1225-3p, hsa-miR-302f, hsa-miR-302b-3p, hsa-miR-541-5p, hsa-miR-1305, hsa-miR-892a, hsa-miR-509-5p, hsa-miR-4793-3p, hsa-miR-1301-3p, hsa-miR-6499-3p, hsa-miR-5008-5p, hsa-miR-548h-3p, hsa-miR-593-3p, hsa-miR-657, hsa-miR-6807-5p, hsa-miR-6746-5p, hsa-miR-4645-5p, hsa-miR-7107-5p, hsa-miR-548ac, hsa-miR-4259, hsa-miR-8054, hsa-miR-519e-5p, hsa-miR-4475,
hsa-miR-1292-3p, hsa-miR-873-5p, hsa-miR-4423-3p, hsa-miR-3689b-3p, hsa-miR-302b-5p, hsa-miR-4639-3p, hsa-miR-6895-3p, hsa-miR-3180, hsa-miR-3657, hsa-miR-488-3p, hsa-miR-4486, hsa-miR-3924, hsa-miR-7854-3p, hsa-miR-888-3p, hsa-miR-6738-3p, hsa-miR-8082, hsa-miR-4281, hsa-miR-5588-3p, hsa-miR-376a-5p, hsa-miR-924, hsa-miR-8058, hsa-let-7a-5p, hsa-miR-6795-5p, hsa-miR-3663-3p, hsa-miR-6864-3p,
hsa-miR-661, hsa-miR-4420, hsa-miR-20a-5p, hsa-miR-519b-3p, hsa-miR-10b-5p, hsa-miR-30e-3p, hsa-miR-6891-3p, hsa-miR-1914-5p, hsa-miR-3978, hsa-miR-380-3p, hsa-miR-126-5p, hsa-miR-4306, hsa-miR-6845-3p, hsa-miR-6514-5p, hsa-miR-2116-3p, hsa-miR-301a-3p, hsa-miR-4680-5p, hsa-miR-3679-3p, hsa-miR-6849-3p, hsa-miR-548ab, hsa-miR-7154-3p, hsa-miR-545-3p, hsa-miR-3173-3p, hsa-miR-607, hsa-miR-6809-3p,
hsa-miR-4712-3p, hsa-miR-4533, hsa-miR-26b-5p, hsa-miR-7106-5p, hsa-miR-1282, hsa-miR-642a-5p, hsa-miR-7-5p, hsa-miR-6504-5p, hsa-miR-550b-2-5p, hsa-miR-3689d, hsa-miR-423-3p, hsa-miR-6891-5p, hsa-miR-4677-5p, hsa-miR-4267, hsa-miR-6516-5p, hsa-let-7b-3p, hsa-miR-302d-3p, hsa-miR-496, hsa-miR-548h-5p, hsa-let-7e-5p, hsa-miR-6729-5p, hsa-miR-193b-5p, hsa-miR-152-3p, hsa-miR-6852-5p, hsa-miR-3925-5p,
hsa-miR-320e, hsa-miR-125a-3p, hsa-miR-539-5p, hsa-miR-6805-3p, hsa-miR-548ak, hsa-miR-4755-5p, hsa-miR-4274, hsa-miR-3196, hsa-miR-4252, hsa-miR-513a-5p, hsa-miR-1278, hsa-miR-6872-3p, hsa-miR-5581-3p, hsa-miR-552-3p, hsa-miR-324-3p, hsa-miR-4674
